# GRWD1 K562

Organism: Homo sapiens
Source: ENCODE eCLIP, as collected in the RBP Gene Set Collection v1.0
Content: genes whose RNA carries reproducible eCLIP peaks of the protein in the named cell line

Bound RNAs (1985):
RCL1, PPFIA1, HMG20B, MED13, PSMD13, CALU, ECD, NMU, ZNF321P, STIL, ANP32E, PFKFB2, TRIM24, HSPA1A, HBE1, PSMD4, HNRNPU, CRTAP, DCAF11, SLK, PPP6R2, EFTUD2, NARS1, NUP42, AHSA1,
RTF1, UPF3B, GABBR1, GOLGB1, PABIR2, DRAP1, STK38, ZNF24, RAD51B, DDX5, CNBP, ZFR, DOCK6, ARIH2, CIZ1, MAP3K5, PTGES3L-AARSD1, PDIA6, ACSM3, DNAJC8, LRP8, ARHGEF12, OIP5-AS1, TARDBP, NEK2,
UBR2, GON4L, OPLAH, BUB1, TERF2IP, REXO2, FADS3, AMOTL1, H2AC8, SIRAL2, ERCC3, ITGA5, PKP3, TTC3, TONSL, EIF3L, CDC5L, PSMC5, RN7SKP71, PTK2B, MICALL2, DENND5A, CTTN, KIF23, ACIN1,
ZNF622, PRRC2B, NUP58, PAFAH1B2, DYNC1H1, DCTN1, PRPF38B, CHAF1A, PPWD1, GALNT12, GNL2, ZNF397, TAF1, TSPYL2, TFDP1, TSR1, XPO5, CIB1, AP1B1, ZNF432, PSMD11, ZNF785, REV1, LSM3, ATXN7L3,
SELENOI, BCCIP, SSRP1, SLBP, CDC42BPB, SMC1A, USP14, DDX42, USP16, NUP133, TBC1D14, EXO1, MEAF6, ZNF816-ZNF321P, BCOR, IP6K2, ETFB, PXMP2, GMPPA, TTC14, CDK1, IQCB1, TGS1, CHD1L, RBBP4,
CNST, PHF14, BCL2L1, RAN, UQCC1, SUPT6H, ZKSCAN1, HSPA5, CCDC9, CFAP36, TRIM28, MSN, NAP1L1P1, UBXN4, ATP6V1G2-DDX39B, ILF3, ZNF731P, YTHDF3, CAVIN1, BCLAF1, MAD1L1, ATP5PD, MIR17, THRAP3, HSP90AB1,
STK26, EPB41, DHX30, CKAP5, HMGXB4, POLR1G, FANCD2, ERV3-1, AFMID, C5orf24, MAP4K4, DDX23, SMARCD2, PAXBP1, TPM2, GPANK1, GATAD1, RBM8A, EIF2S2, PDAP1, TP53BP2, MYBL2, VPS13C, NASP, POLR2H,
SPDYA, TIMM44, XAB2, NAT10, MAPRE1, TNFRSF10B, MOB1B, GRSF1, TRIM44, GTF2A1, ACSS2, SH3BGR, COG5, RBBP7, CHLSN, TCHP, GLYR1, SGO1, ILK, GOLIM4, NARF, PSIP1, PACSIN2, KRI1, PHKB,
SEC31A, FKBP5, CLSPN, NDE1, STXBP2, BRD4, MKI67, ALG13, FAM204A, KNTC1, P4HB, ISY1, C11orf98, SNRNP25, CNTRL, SART3, MBD4, PPAN, KIF5B, SLTM, GMPS, SNHG15, ACACA, SAMSN1, PIEZO1,
IST1, IPO11, PICALM, IFT172, HLTF, DDRGK1, RPL37A, YLPM1, CEP70, UBL5, RICTOR, ZNF12, BUB1B, HOXB3, XRCC5, H2AC12, CLASP2, SSB, PNP, ANKRD36, ERLEC1, FBXO44, HOOK2, NME1-NME2, ESYT2,
FAM32A, GMNN, P3H1, PRKRIP1, ABCF2-H2BK1, RSKR, PRPS2, TRIP10, SPCS3, RTRAF, ENSA, PTPRA, ZFPM2, RPL31, HAPSTR1, CHD3, TBC1D15, TIMM17A, CDC42SE1, ZNF598, JMJD6, FMC1-LUC7L2, DARS1, TNPO1, CCT3,
MCM7, TBL1X, NFIA, TMOD1, ABCA7, RPL22L1, FOXJ3, EBNA1BP2, LINC01610, YWHAB, UXT, JMY, COPB2, PPP1R15A, NVL, LETM1, KDM5B, MSH5-SAPCD1, EIF3D, PRDX2, VIM, RAB11FIP1, ZKSCAN3, DDX41, P4HA1,
NEDD8-MDP1, CDV3, MED13L, CFL1, TENM1, BRPF1, TPP2, DDX55, LMBR1, INO80, ACTG1, NRDC, SMAD4, RNF8, MIR3916, MRPS25, RBM39, TCERG1, COA6, THOC5, ARB2A, LUC7L3, MRPL42, EGLN1, LDHB,
BRD3, RNF213, BMI1, ADCY7, NSUN2, MAP3K4, NUP205, PRPF8, HSP90AA1, HBS1L, SNHG29, SRSF9, ZMYND8, CARS1, ARHGEF2, KIF14, DDX47, TNPO3, SENP6, NFAT5, CALCOCO2, NUP214, HMMR, UBE2G2, TNIP1,
C9orf78, CNTROB, METTL26, ORC6, ECHDC1, PSMD2, PTPN23, SF3B2, AKAP9, NOC2L, GABPB1-AS1, UFD1, NOC3L, SF3B3, HMBS, PES1P1, NBAS, UBBP4, AARSD1, RANBP9, NAA10, EPHB4, HBG2, SEPTIN8, TAF1D,
ERCC5, AP1G2, SNRNP40, UBN1, SKA1, DIAPH1, MUS81, DYNC1I2, RNF40, CEP192, PTBP3, CRIPT, RPS15, GET1-SH3BGR, UAP1, SRPK1, NEMF, CAST, CENPF, MTF2, RTL8C, TRIM59-IFT80, SPCS2, CUL1, EPS15,
FEZ2, ST7L, THUMPD3, CFAP298-TCP10L, CCT5, PSMG4, HADHA, CCDC82, CHML, SYNGAP1, CDC37, HRC, PSMB2, BTAF1, MOB1A, TOMM7, ARID4B, HP1BP3, ARL2-SNX15, ABCC4, CCNB1, TTLL3, NCOA4, UQCRQ, ZFP91,
RCOR1, MICOS10-NBL1, USP22, CLIC1, NECAP2, HDGFL2, PTBP2, NBPF12, SRRM1, SLC4A1AP, ANXA1, CENPC, KMT2C, ITGB3BP, DMTF1, MDC1, GTPBP4, NOP14, SUCO, LDHAP4, CPED1, RPS25, DTL, RUFY2, SPTLC2,
GTF3C3, LAP3, IK, FTSJ3, ANKRD17, PSMB1, SENP7, USP48, IFRD1, INTS10, KPNA4, TPTEP1, KDM4A, RBM19, NFE2, CAVIN2, PSME3IP1, TRIM25, RRP1B, JAK2, AEBP2, DKC1, NUP153, EIF2B5, SSR1,
SPG7, FYRD1, TP53BP1, NEDD8, CPOX, CPSF7, GIGYF1, BICD2, TOP2B, THOC1, ZBTB35, GTF2E2, HNRNPK, FBXW5, ANLN, TCEA1, MYB, EIF2S1, MRS2, SELENOS, ELAPOR2, TFDP2, ANK1, UBE2Q1, CANX,
NCAPG, SRBD1, SMC3, GSPT1, MRPS15, ARPC4-TTLL3, ZNF721, PCYT1A, HAT1, FDPS, CUL3, SLIRP, GSE1, VAPA, PPP1R8, INO80B-WBP1, PDLIM5, EIF3B, TOR1AIP1, MARCHF6, RPL38, BTK, NAP1L4, SSU72, SUDS3,
UTP11, MICOS10, EIF5, MIA3, TMC6, HNRNPM, CWC22, CBX3, SUPT16H, LY6G5B, SPG11, SNX9, ATP1B3, RPS19, BOD1L1, PABPC4, SREK1IP1, ANAPC7, SUPT5H, NOL7, NOM1, GADD45A, CSNK2B, CDC45, IPO5,
GIGYF2, ANKHD1-EIF4EBP3, DECR1, MYSM1, MED10, PITPNA, S100A13, MORC3, GOLGA8A, RERE, PRSS21, NDUFC2-KCTD14, ADAMTSL4, CSTF1, CIT, CWC25, MXD3, PCM1, PPP3CB, MGME1, ACAT1, BZW2, NLRP1, OTUD5, ZKSCAN8,
ATL2, SLU7, GTF2F1, RPS10, PMPCB, SEC22B, PDE4DIP, LSM5, ACADVL, HDAC6, LRRC61, GLUL, PA2G4, TNPO2, HDDC2, DCP2, SENP3-EIF4A1, NUP93, ABCF3, NSUN4, GPCPD1, XIST, OCIAD1, CTNNB1, FAM234A,
CYFIP1, RBM6, LRCH3, ORC1, MRPL21, GRIPAP1, ANKS1A, VPS41, RPS6, DAP3, DNAH14, LCP1, MTPN, TCF25, USP8, PIKFYVE, TTC17, AZIN1, ISYNA1, WDR70, RB1CC1, DDI2, RNF216, STAG2, PSPC1,
CMSS1, PDK1, SYF2, ITFG1, PRPF31, ATP6V0A2, EIF3G, KAT5, ZBED10P, FANCI, TIAL1, ARIH1, SNRPC, ISY1-RAB43, RPS6KC1, PDS5A, PUS1, PRRC2A, WDR59, NDUFB10, LINC02864, URI1, C6orf62, NOP2, GGNBP2,
RPS14, EIF4E2, ID2, SF3B1, ZNF529, PRMT1, KDM4B, IDH2, TMEM165, DNAJC10, PREPL, PES1, PHTF2, TRIM4, ZC3H14, HSPA9, PPP2R5C, STK11, RLF, IGF2R, SBNO1, SMG1, MARS1, LYN, ZNF644,
FAM50A, JMJD1C, PPIH, KIF21A, SERF2, DRC4, ICA1, MRPS5, CUTALP, GALNT5, RIOK3, SREK1, PCGF5, PPAN-P2RY11, SYMPK, CNOT1, ARHGAP11A, FBXO22, TFR2, SF3A1, EHMT2, SREBF2, HTATSF1, KIF1B, SLC6A6,
MCM3AP, RPLP1, MAPK9, THUMPD1, ZNF595, RBM26, GPATCH8, PPP1R12A, OS9, DDX39B, CHURC1-FNTB, TTC32, LMNB1, ABHD5, PDIA4, ANKRD39, CCT6A, SLC35E2B, FERMT3, BMS1P20, COMMD3-BMI1, GABRE, CEP57, TNNT1, LENG8,
RPL14P1, CCDC59, CUX1, MAN1B1, LTV1, FOXM1, RPL24, RCCD1, ATP5IF1, LEO1, DNAJC9, RPL19, MTRR, QSOX2, MAST2, EPRS1, INTS11, EIF4A1, SZT2, SF1, FBXO42, HSPA8, COX7C, SNHG8, AARS1,
TMEM18, ING3, ARL2, HMGN2, USP10, MARCHF7, PDCD6, FAM177A1, PPP4R3B, AHI1, PARP1, NDUFB8, ITPR3, EIF2B1, DBN1, POLR1A, H2BC4, CACYBP, SNRPD1, SCAF11, RCC2, ZEB2, RN7SKP48, FAM199X, GPBP1,
DDX46, POFUT2, AFG3L1P, MCM6, ARPC1B, PANK2, DLD, EIF3H, COA5, CEP152, VARS1, EXOC3, NOLC1, HUWE1, NOSIP, MTR, VWDE, NSD3, GS1-600G8.3, NELFB, ROCK2, LYAR, GALNT7, DDX3X, CEP350,
RABGEF1, EXOC1, UIMC1, HEPH, YY1AP1, NPEPPS, TMX4, DCUN1D1, SDE2, TBCE, TBC1D31, TLE5, U2AF2, MED28, SARS1, GOLGA2, ANKIB1, MARK2, CHMP4B, KMT5A, BAZ1B, KCTD20, UBB, SAE1, H1-2,
PTK2, EZR, NELFE, POLR3GL, FYCO1, RNASEH1, ZNF830, MTHFD2, RREB1, TBX1, METAP1, EIF4B, HNRNPH1, GLE1, KRT18, KMT5C, CLIC4, MRRF, LSG1, SPPL2B, COPB1, CLK1, SART1, TBCD, PCNP,
DHX16, ZNF276, PUM2, DDX17, PHF8, TTF2, SHPRH, RANBP2, MYC, BIVM-ERCC5, TAOK1, TUBB, B3GALNT2, BUB3, NDUFC2, HOXB4, ACBD3, RINT1, CACTIN, RPL41, EIF3J, SRP68, SPTY2D1, TXNL4A, CMC1,
TTC21B, GAK, CDK11A, MKLN1, HYOU1, YWHAQ, PLA2G12A, SNX1, SECISBP2, USP39, UBE3A, HNRNPDL, ADSS2, APOC1, ADD1, BYSL, CDK12, RAD51AP1, RBBP6, MRPL16, GTSF1, MPP1, NGLY1, DNAJC2, CEP43,
PSMA7, STRN4, DAP, PPP2R2D, CAP1, SUGP2, CHD9, PLCG1, DNM1, BNIP3, EP400, HEXIM1, DNAJB1, DYNC1LI2, KTN1, NUSAP1, EXOSC2, TMBIM6, SARNP, KLHL20, ACAP2, RPS17, NQO2, KHDRBS1, REV3L,
IER2, MAP7D1, SMARCC2, DNAJC21, CHCHD4, ARHGDIA, WARS1, ABCA11P, CLASP1, SCP2, HNRNPD, RPS10-NUDT3, PDS5B, SORT1, SHTN1, DDX18, ACTR2, MRPL38, ECPAS, GOLGA4, PI4KA, HDLBP, TXLNA, SUSD1, ZNF280A,
SMARCE1, RPL27, GSTK1, ZSCAN12, ARGLU1, ZUP1, HIC2, IPO7, TAF15, TMEM63A, KIF22, APBA2, STX17, MIMS1, SEPTIN11, FKBP4, POLG, LPIN1, AP4B1, RPL17, CXXC1, MATR3, NME2, KHDC4, LBHD1,
MEIOB, CHORDC1, KRIT1, RPL13A, EMD, HIPK1, HMGCS1, SEC62, MAPRE3, CHD2, MRE11, CCT7, UBC, CD46, PSAP, RAD23A, NBEAL2, SLC20A1, RBM33, GFPT1, PDXDC1, MALSU1, DDX10, POLE, MIR3667HG,
ASPH, CEP44, MRPL41, SMARCC1, ZC3H7A, ANAPC5, RPS24, DIABLO, SKIC2, EAPP, PCNT, FANCL, TRRAP, RABGAP1L, PPP1R10, IER3IP1, PPP2R2A, BAZ2A, CCT8, EXOSC10, RPS21, H2AC13, RHOBTB3, ANKRD11, MYL12A,
TCP1, TGOLN2, SF3B6, CDR2, TSLIG2, MUC20-OT1, EIF4G1, NT5DC3, QKI, DNTTIP2, UVSSA, ABT1, ANAPC15, ANTXR2, RUBCN, SEPTIN5, SLC39A7, CHST11, H4C5, H2AC6, GXYLT2, TOP2A, DIDO1, VEGFA, SAP18,
KIF11, PKP4, ASCC1, RAD50, ODF2, DNAJC25-GNG10, ARID1B, PAICS, STIM1, CTR9, DNMT1, PRPF3, STARD4, OTUD6B, SF3A3, UQCRB, CEP250, BHLHE40, CR1L, RAD54L, SCAF8, RNF181, MRTO4, RNF14, RRM2,
NAE1, CCDC137, ILF2, CCDC57, TPX2, NOP58, EME1, TRMT11, BRK1, CCDC66, RRBP1, NUDT21, QARS1, KMT2A, ANKLE2, NSUN5P1, TUT7, UBA6, CLTC, BMS1, RPS11, ATAD5, PHF3, CAPRIN1, FN3KRP,
ELAC2, CCDC88A, VHL, ALAS2, NFATC2IP, RBM10, ATL3, CDCA3, KIF18A, ZC3H4, NBL1, TMEM161B-DT, INTS3, OGT, TBCA, SEC24B, SRSF1, CBFA2T3, RN7SKP176, CHURC1, NRBP2, INIP, NDUFA13, PSMD14, RBM25,
PCBP2, WBP11, CSPP1, ZC3H15, FDFT1, AHNAK, LSM7, WRN, LMNA, KPNA1, CHFR, HYPK, STXBP5, MARK3, BCR, RBM17, RAD23B, ETNK1, LINC01355, XRRA1, MRNIP, WDR26, XPA, ATAD3A, RTF2,
POLA1, SMARCA5, PRAME, TRPM7, ANAPC2, DCUN1D5, CLINT1, RCOR3, PCF11, MLH1, TOP3B, SFPQ, CLK2, PBDC1, RACGAP1, MYH9, CSNK1A1, ZBTB40, CCNDBP1, FBXO11, SMG6, GART, CHCHD3, UBN2, ESD,
FBL, TMEM138, FOXRED1, NOL12, VDAC3, FHIP2A, FHIP2B, CHD4, TXNL1, SAFB, SFSWAP, TERF2, EIF1, MICA, PLEKHB2, PHIP, HNRNPUL2, EIF2AK1, KPNA2, TTC1, CAPN2, KCTD2, IQGAP3, NOP56, LARS1,
CCT2, SSR3, NDUFV1, SNRPD3, EIF5B, FAM76B, ZNF451, G6PD, MYO18A, TUFMP1, SURF6, RABL6, SQLE, RPL13P12, BTF3, G3BP1, PPP4R2, RPS8, MRPL12, ADGRV1, EWSR1, SUN1, PFDN2, MINK1, YES1,
MLEC, PPIG, SP3, CDK5RAP2, TSNAX-DISC1, MTFR1, RPL30, C11orf58, ST13, RBPJ, OGFOD1, LUC7L2, MKRN1, MPHOSPH8, ARPC4, PRRC2C, PAGE5, UBR3, RBM27, ELP2, BIRC5, ENO2, KIF20A, GIPC2, TICRR,
DCAF6, PAIP2, SNX2, USP24, AIG1, DNAJB4, PKM, PTCD1, UBAP2L, SUPT7L, DYNC2I1, OLA1, PLK4, BAG3, NUDCD3, AHSA2P, MLX, IVNS1ABP, LASP1, SNHG1, XPC, PTOV1, DCK, DCTN5, NCBP3,
PPM1G, RPL5, MRPS21, UBE2N, ZBTB11, NCAPG2, TLN1, JPT2, KRR1, H3C12, PUF60, KIFC1, GAGE2A, CCNL1, HNRNPA2B1, GTF2I, ZNF146, PDCL, H2AZ1, SDHB, EIF4ENIF1, UBTF, CTCFL, PVT1, GADD45GIP1,
ZFAS1, RAD17, PABPC1L, PILRB, TMPO, YIF1B, SON, NDC80, PPP1R12C, TBC1D23, G3BP2, ARCN1, PARGP1, CSE1L, ARHGAP18, TFRC, SKP1, PDIA3, ZNF512, POTEKP, TMED2, POLH, PPP1CB, TCOF1, HERC1,
IKBKB, UBE2L3, FTX, DYRK1A, MARCKSL1, UGP2, PGGHG, MRPS33, UBA2, CDK11B, SRPK2, U2SURP, PPIE, MACF1, TUFM, KMT2E, SNX5, LRRC59, WDR36, PRC1, DYNLL1, ZFP91-CNTF, NUP98, GRPEL2, BRAF,
SIRT1, NADSYN1, PAN2, CYBRD1, TMCO1, KLC1, NSMCE4A, NADK, KNSTRN, ATP2B4, TMED9, SEPTIN6, COTL1, ELOA, MACROH2A1, RPL32, PFDN4, PARK7, TXNIP, SMC6, MAT2A, CRYZL1, PSRC1, ACLY, PSMD10,
CCDC47, ZCCHC8, CSNK2A2, NONO, ATP5MF-PTCD1, ZMAT2, PGK1, MYO6, ABCF2, ATP5MF, DDIT3, SMARCA2, RSBN1L, NUF2, CERS2, HDAC1, DUS1L, SLC44A4, GTF3C6, TTC4, CNOT2, BRWD1, USP34, METTL3, BLMH,
WDR27, EZH2, PTMA, STAG3L5P, DR1, FYB1, INO80B, NCOR1, PRPF40A, NOL8, RBM4, DHX36, PSMD12, GPBP1L1, KARS1, DDX27, TACC3, SMARCA4, GPN1, KDM3B, SLC3A2, SOD2, DCAF8, ACTL6A, SUZ12,
H2AC17, PLXNA3, PSMC4, PSMD1, RPS3A, SUCLG2, ADAMTS14, ATP6V0A1, CCDC12, FTH1, SET, VIRMA, MYL4, NUB1, RIF1, SNHG5, ATF2, KHSRP, LINC02476, PSME1, KDM1A, EIF4A2, NR6A1, KAT6A, INSIG1,
ORC2, FUBP1, SP140L, THOC2, STAT2, MORF4L2, SOD1, BLTP3A, STIP1, PRPF38A, TXLNG, CDC73, CMPK1, HIPK2, CCDC88C, SETD5, SPAG9, HDAC2, YTHDC1, RPS27A, SLC25A37, CALM1, SNF8, PELP1, GHITM,
TMEM63B, MEA1, NDUFB9, TARS1, COA7, STARD3, USP9X, ARMC1, H2BC11, AHCTF1, RFC1, PRKDC, BMP2K, FNBP4, EEF1D, PLCG2, ANKRD23, WTAP, SPTA1, KIF13A, NDUFA12, BCL2L2-PABPN1, SYAP1, PRKAR2B, SAPCD1,
NUDT12, STXBP3, SRSF3, POLE3, CYCS, ZNF841, RNMT, CTNNBL1, PUS7, RSRP1, YOD1, DEK, CDC16, PSMA4, INTS2, HSP90B1, TRAP1, IGF2BP2, GOLPH3, FAM13A, ATP5F1E, FAM53C, RAD21, CTPS1, COXFA4,
PCNA, RFWD3, ITPRID2, SSX2IP, WDR45B, NR2C2, TM9SF3, KNOP1, MIB1, LINC01203, NET1, GRWD1, OGA, KMT2B, HERC2, CERT1, CALM2, NKTR, ILRUN, HCFC1, APLP2, HSPA1B, SPART, DCAF13, PNISR,
PPIF, PUM1, YY1, CSTF3, CAMTA2, DVL3, TPM3, SERBP1, GCN1, PDCD6-AHRR, HNRNPUL1, RBM41, SNHG32, STRBP, MCM4, LINC02506, SPTBN1, PRPF6, PTMAP2, SNHG6, SND1, IWS1, TANGO2, UBAC1, PPME1,
PTTG1IP, PBK, MTDH, RNF168, CNOT6, BST2, QRICH1, RSL1D1, UBR5, LONP1, HOOK3, CTCF, PPAT, TMF1, MYL12B, WSB1, TMEM39A, KIF2C, HMGB2, USP33, MAN1A1, CD2AP, BLVRA, FANCA, MTHFR,
VASP, SRRM2, AFG2B, NDUFA10, CLNS1A, NKAP, NUCB1, FUS, UBE2M, RPL4P4, PHF19, CHMP2A, LSM4, IPO9, EIF3A, MYL6, CFAP298, CHMP5, TNIK, CPSF6, DNAJC11, TPM1, RPL7A, SRSF5, DPF2,
RBM28, PLK1, MCM3, ACAA1, H1-4, TJP1, FAF1, ERICH1, RPL10A, TOP1, SETD2, RANBP1, POLR1D, DNAJC1, FHOD1, CEP95, MPHOSPH10, ABCF1, XRCC6, NPM1P27, KIF15, KAT8, CCNT1, RPL17-C18orf32, WDR74,
LRPPRC, SIN3A, NSD2, STRIP2, HARS1, TRIM33, RPN1, NELFCD, C6orf89, CBX5, UTP6, ZNF117, CA8, ANKZF1, RPL4, NT5C3A, WARS2-AS1, FAR2P4, SRSF2, SNRPD2, VAMP7, CCDC34, RBM14-RBM4, RNF19A, ZCCHC7,
GTF3C1, TBC1D9B, NAA25, GTF3C2, CCNH, DHX9, ZBED6, SEM1, LARP1, MED24, BPTF, POLR2F, OSBPL9, PABPN1, RRP12, KMT2D, KDM3A, UBA52, NR2C1, PRKCB, CDK10, NDUFB2, ZWINT, ENPP3, NUCLEOLIN,
CDK6, SPEN, AURKA, NPM1, BRD2, MAGOH, SLC25A16, MIR17HG, DROSHA, SRRT, RANGAP1, PHB2, ENOSF1, ZC3H18, CHD1, AFF4, ZNF175, GOLPH3L, GID8, SRSF7, GPATCH4, OSBP, IQGAP1, TALDO1, ZC3H13,
CDK5RAP3, MDN1, NUP160, IRF3, UBE3C, RPLP2, ADAR, CETN3, NCBP2, ANP32A, CTNNA1, H2BC13, ARHGAP4, OPN3, ZNF638, SRPRA, NUCKS1, DGCR8, CELF1, YWHAE, HNRNPUL2-BSCL2, ELOVL5, TOMM70, CREBBP, HSPA4,
OPTN, ABL1, EXOSC8, OPA1, MFN2, HIP1R, STT3A, PPP6R3, SAFB2, EXOSC9, AAMP, ARPC3, CCDC136, KIF20B, CREBRF, PPP1CC, MDH1, RNF20, DOT1L, CEP85, BIRC6, DDX21, RPS26, HNRNPAB, VPS13D,
ELOF1, AP2B1, SAP30BP, TMSB10, VBP1, DYRK3, LIG1, POLR3D, SF3A2, AKAP17A, CHD6, WEE1, MSH5, UCA1, SKIC3, BDP1, CHMP4A, RHOT2, GOLGA3, ARHGAP11A-SCG5, FBXO34, ACTN4, NEAT1, ABCC1, HJURP,
H2AC15, CLK3, RSRC2, TSNAX, EIF2D, SDHA, HNRNPR, NOL9, NUMA1, ZNF274, CNOT3, FAM153CP, SRSF11, GAGE1, DHX15, CSDE1, PPP1R7, AFDN, MYO18B, H1-10, LETMD1, ZFC3H1, ATN1, PPIP5K2, PRP4K,
MYLIP, LDB1, MICU1, HPCAL1, RALBP1, ATP13A3, WDR43, HK1, RPS27, SETDB1, BRD9, LSM1, ESF1, ZNF318, CENPE, AKAP8L, NSFL1C, USP7, RECQL4, MAP1B, CEBPZ, GDI2, HNRNPA1, ANAPC1, PTCD3,
STK24, AP3D1, METAP2, SRCAP, GTPBP2, ATP5ME, BRD7, DNAJC7, SPTB, PSMC2, NUDC, NUP43, SPAG5, ANO9, APOLD1, LINC02432, ATP5F1C, UHMK1, IARS1, PSMC3, TRAFD1, ZYX, PPIL2, VPS26C, PIH1D1,
KANSL3, PRMT3, NIBAN1, GGA1, DNAJA1, POLE2, DDX24, ANKHD1, FNIP1, TRIM59, MGA, MAPKAPK2, VTA1, XPO1, ITCH, CCNL2, RSF1, NCK2, FAR1, YEATS2, NUCB2, NAP1L1, MROH7-TTC4, GP1BB, IDI1,
PCMT1, SMC5, AP2M1, UBE4B, MYH10, INCENP, RAB24, UBR4, HNRNPC, TOP1MT, PSMD6, MSL1, SEL1L3, ADD3, DNAJC25, EEF2K, USP15, CUL7, ZC3H11A, MSMO1, BRD8, DDX39A, LAMTOR5, RPF2, MAP4,
RHAG, MAPK1, ATP6V1E1, NBR1, CNOT12, CCAR1, SNRNP200, ATG3, RPS3, RPL11, IGF2BP1, HEMGN, TLK1, NMT1, JPT1, PSMA5, HECTD1, UPF2, ATAD2, POLR2B, DNM2, UQCRC2, BCAT1, PTPN1, SYNCRIP,
TAMM41, KNL1, UBXN6, GRK6, SKA2, MED6, DHX38, UBAP2, SREBF1, FBH1, TAOK3, TPR, RPL18, RPL35, GSDMB, GPI, PTMS, SNAP29, CLASRP, ANP32B, NAA15, ZNF207, ARHGAP11B, CHMP4BP1, STAG3L5P-PVRIG2P-PILRB,
RPL23A, SRSF4, NIFK, XPO6, NME1, NUP107, DNAJC6, C1QBP, SRP14, FRG1
